Organism: Mus musculus
Source: Gene Ontology annotations
Aspect: biological process
Evidence codes: IEA electronic annotation; ISO sequence orthology

Genes annotated directly (1):
- Sfrp4 (secreted frizzled-related protein 4): involved in, IEA; ISO

GO term: negative regulation of sodium-dependent phosphate transport
Any process that stops, prevents, or reduces the frequency, rate or extent of sodium-dependent phosphate transport.
Identifier: GO:2000119
Parent terms: is a negative regulation of transport; is a regulation of sodium-dependent phosphate transport
Regulates: negatively regulates sodium-dependent phosphate transport
